# negative regulation of mononuclear cell proliferation

Organism: Rattus norvegicus
Source: Gene Ontology annotations
Aspect: biological process
Evidence codes: ISO sequence orthology

Any process that stops, prevents, or reduces the frequency, rate or extent of mononuclear cell proliferation.

Genes annotated directly (1):
- Crp (C-reactive protein): involved in, ISO

Further genes annotated to more specific terms (97):
- Erbb2 (erb-b2 receptor tyrosine kinase 2)
- Spn (sialophorin)
- Pla2g2a (phospholipase A2 group IIA)
- Prkar1a (protein kinase cAMP-dependent type I regulatory subunit alpha)
- Pla2g2d (phospholipase A2, group IID)
- Cblb (Cbl proto-oncogene B)
- Il20rb (interleukin 20 receptor subunit beta)
- Vtcn1 (V-set domain containing T cell activation inhibitor 1)
- Sdc4 (syndecan 4)
- Pkn1 (protein kinase N1)
- RT1-Db1 (RT1 class II, locus Db1)
- Zc3h12d (zinc finger CCCH type containing 12D)
- Sftpd (surfactant protein D)
- Tyrobp (transmembrane immune signaling adaptor Tyrobp)
- Twsg1 (twisted gastrulation BMP signaling modulator 1)
- RT1-M3-1 (RT1 class Ib, locus M3, gene 1)
- Kng2 (kininogen 2)
- Il2ra (interleukin 2 receptor subunit alpha)
- Tnfrsf21 (TNF receptor superfamily member 21)
- Arg1 (arginase 1)
- Ptpn11 (protein tyrosine phosphatase, non-receptor type 11)
- Ripor2 (RHO family interacting cell polarization regulator 2)
- Btla (B and T lymphocyte associated)
- Scrib (scribble planar cell polarity protein)
- Tnfrsf13b (TNF receptor superfamily member 13B)
- Havcr2 (hepatitis A virus cellular receptor 2)
- Cd24 (CD24 molecule)
- Clec4g (C-type lectin domain family 4, member G)
- RT1-A2 (RT1 class Ia, locus A2)
- Fcgr2b (Fc gamma receptor 2B)
- Mir185 (microRNA 185)
- Crtam (cytotoxic and regulatory T cell molecule)
- Mnda (myeloid cell nuclear differentiation antigen)
- Tgfb1 (transforming growth factor, beta 1)
- Casp3 (caspase 3)
- Tnfrsf14 (TNF receptor superfamily member 14)
- Lrrc32 (leucine rich repeat containing 32)
- Pla2g5 (phospholipase A2, group V)
- RT1-Bb (RT1 class II, locus Bb)
- Pla2g2f (phospholipase A2, group IIF)
- Ihh (Indian hedgehog signaling molecule)
- Gnrh1 (gonadotropin releasing hormone 1)
- Cd276 (Cd276 molecule)
- Cdkn2a (cyclin-dependent kinase inhibitor 2A)
- Cd300a (Cd300a molecule)
- Glmn (glomulin, FKBP associated protein)
- Cd274 (CD274 molecule)
- Btn2a2 (butyrophilin, subfamily 2, member A2)
- Mir181c (microRNA 181c)
- Prnp (prion protein)
- Vsir (V-set immunoregulatory receptor)
- Sox11 (SRY-box transcription factor 11)
- Itch (itchy E3 ubiquitin protein ligase)
- Il10 (interleukin 10)
- Cd44 (CD44 molecule)
- Inpp5d (inositol polyphosphate-5-phosphatase D)
- RT1-Ba (RT1 class II, locus Ba)
- Marchf7 (membrane associated ring-CH-type finger 7)
- Dlg1 (discs large MAGUK scaffold protein 1)
- Vsig4 (V-set and immunoglobulin domain containing 4)
- Il2 (interleukin 2)
- Lst1 (leukocyte specific transcript 1)
- Gal (galanin and GMAP prepropeptide)
- Pde5a (phosphodiesterase 5A)
- Lgals9 (galectin 9)
- Bmp4 (bone morphogenetic protein 4)
- Ceacam1 (CEA cell adhesion molecule 1)
- Gpnmb (glycoprotein nmb)
- Tmem131l (transmembrane 131 like)
- Atm (ATM serine/threonine kinase)
- Ndfip1 (Nedd4 family interacting protein 1)
- Laptm5 (lysosomal protein transmembrane 5)
- Lgals5 (galectin 5)
- Lilrb4 (leukocyte immunoglobulin like receptor B4)
- Scgb1a1 (secretoglobin family 1A member 1)
- Il4i1 (interleukin 4 induced 1)
- Foxj1 (forkhead box J1)
- Rc3h1 (ring finger and CCCH-type domains 1)
- Pawr (pro-apoptotic WT1 regulator)
- Prdm1 (PR/SET domain 1)
- Ctla4 (cytotoxic T-lymphocyte-associated protein 4)
- Lyn (LYN proto-oncogene, Src family tyrosine kinase)
- Ptpn6 (protein tyrosine phosphatase, non-receptor type 6)
- Pdcd1lg2 (programmed cell death 1 ligand 2)
- Cebpb (CCAAT/enhancer binding protein beta)
- Btk (Bruton tyrosine kinase)
- Xcl1 (X-C motif chemokine ligand 1)
- Ido1 (indoleamine 2,3-dioxygenase 1)
- Slc4a2 (solute carrier family 4 member 2)
- Zbtb7b (zinc finger and BTB domain containing 7B)
- Arg2 (arginase 2)
- Shh (sonic hedgehog signaling molecule)
- Tarm1 (T cell-interacting, activating receptor on myeloid cells 1)
- Foxp3 (forkhead box P3)
- Mad1l1 (mitotic arrest deficient 1 like 1)
- Dlg5 (discs large MAGUK scaffold protein 5)
- Peli1 (pellino E3 ubiquitin protein ligase 1)

Identifier: GO:0032945
Parent terms: is a regulation of mononuclear cell proliferation; is a negative regulation of leukocyte proliferation
Regulates: negatively regulates mononuclear cell proliferation
Child terms with annotated genes: negative regulation of lymphocyte proliferation (97)
